# ZNF575 (zinc finger protein 575)

Organism: Homo sapiens
Source: ChEA3 tissue library, lung
Content: genes co-expressed with the factor in samples of this tissue

Co-expressed genes (300):
RP4-796I17.5, MTHFR, MTND2P24, TBC1D20, APEX2, UROS, NEDD8-MDP1, POLR2M, RP11-1109M24.13, POLR3K, SERBP1P1, BIVM, PSMB7, MTCO1P53, APELA, RHBG, NICN1, ZBP1, NAP1L6P, UPB1, ZNF577, ZNF587B, CCNP, NPAP1P2, FHIP2A,
RP11-820K3.3, CRIPTO, SLC37A3, WDR59, NUFIP1, PRKXP1, ZNF101, CLDN19, DNAAF10, OR10V3P, AC113404.1, DGCR8, GALNT9, SLC25A41, L3MBTL4, RP11-1109M24.14, HGSNAT, CDPF1, PNISR, CRYGS, LAMC3, HEATR4, HES2, CTD-2192J16.17, RP11-542C16.2,
COQ4, DOCK8-AS1, RUSC1, PALM, EFCAB5, BHMT2, CTD-2528L19.3, STEEP1, UNGP1, BRCA1, C19orf25, TBX19, PEX16, SYT17, RBM3, DHFR2, FANCE, TMEM116, SH3GL1, CASQ1, CCDC28A-AS1, CEP135, ASCC3, NUDT6, EXO5,
KCNAB3, VAX1, RPL5P4, FBXO46, SLC35G5, SVOP, PRKRA, RP11-428G5.7, RP11-209M4.1, NFATC4, PHF12, F8A1, LRTM2, LAX1, HSPD1P6, CNGA1, RADIL, TUBB4A, PCDH11Y, OLA1P2, RP11-58E21.1, TADA3, WDR73, KIAA1614, RP11-791G16.2,
PTCD2, PNPLA2, STX8, RPSAP36, EIF1AD, RP4-635E18.9, AGPAT4, CCM2, SLC3A1, AZI2, GEMIN6, KCNT1, XRN2, MGC2752, ZNF232, BICRA, MAGEA10, NUMBL, KLB, MALSU1, FAM50A, BORCS7, SLC19A4P, COX19, HIC1,
DTWD1, SSX5, SIN3B, EEF1DP3, MRPL48, C19orf47, RP1-217P22.2, RP11-809N15.3, CLNK, GSDMA, RP11-570L14.1, CTD-2179L22.1, TIGD7, NLRP8, WDR7, TRNP1, GIMAP2, SLAMF6, CARS2, MYO18A, FAIM, NMNAT1, RPL26P19, ARL14EP, NME6,
SDE2, KIAA1755, SLC25A35, KREMEN1, MSRB2, ATP5MF, CCZ1B, PRG2, DDX50P1, XRRA1, PDHX, B3GALT5, IMMP2L, ANKRD26, RSPO1, LPAR1, ZBTB3, PPRC1, LILRA2, ADGRF2P, H3P16, B3GAT3, MYL10, SLC38A6, SLC9A4,
ARHGAP42P4, RP11-568J23.1, ZNF257, B9D2, DCLRE1C, MED15P9, SNUPN, PRPF40A, PLA2G6, RP11-270M14.1, GSTT4, RP11-574E24.3, ANG, PLA2G2C, PCDH11X, UNC45B, ZNF644, MAST1, AC129778.2, RASL10B, HFE, TMC7, EIPR1, CUTA, MRPL53,
GTF3C5, AUNIP, SENP8, EXOC3L4, STKLD1, UFC1, AD000671.6, PMM1, RALY, KLHL26, PCDHA9, NPAP1P3, RP11-301G21.1, TAC4, C19orf12, MED11, GGA1, CMTM7, ADGRD2, DCTD, MOV10L1, NTAN1, SPMIP8, RSU1P2, AZIN2,
ANKRD19P, AC025750.7, U47924.6, ZNF230, DMWD, MRPS31P5, KLHL8, RPL7P12, MED31, RPLP0P6, IL7, TMEM145, AC007390.4, IL11RA, TRAJ34, RP11-592P9.3, FHL2, AC096649.1, RP13-824C8.2, HNF4G, RP13-210D15.1, PRKN, MAPDA, PRKCZ, AC074338.5,
RP13-24G8.2, PTK6, CEP78, AC074117.13, ATP2B2, RP11-572M11.2, NFATC2IP, HIGD1AP1, RP11-44D5.1, WDR37, AARD, CTC-661I16.2, NBPF11, NDUFB1P1, RPS2P39, HDAC10, DSTNP2, ZBTB35, DUSP28, SLC25A5P3, APBA3, CEACAM8, KIF5A, RPL7P9, KRT18P42,
LSM12, CTC-512J12.7, RP11-77G22.2, SLC67A2, KBTBD3, ANKS4B, KCTD19, CTD-2062A1.2, POLR2J4, RP5-988G15.1, RP11-491H9.3, RP11-212D19.4, RP11-311P8.2, POLR1C, ADSL, PLEKHG3, IQANK1, ZFAND4, TRBV23-1, RPL21P135, TRAJ47, PTP4A1P2, MTND2P32, CTC-287O8.1, MSH5
